Organism: Homo sapiens
Source: ChIP-Atlas target genes
Method: ChIP-seq peaks within 1 kb of the transcription start site, averaged over public experiments; at most 1,000 genes are listed

Genes ranked by mean peak score (1000):
TSR3, GNPTG, NAGPA, RBM48, PEX1, SUMF1, ZNF830, CCT6B, GPATCH3, IDH3B, PPWD1, CENPK, SPNS1, SSNA1, ANAPC2, EIF2D, NUP214, GATB, WASHC2C, ATG14, VMA12, POLDIP2, CRBN, C8orf33, VPS50,
HEPACAM2, TMEM242, SFSWAP, GET3, TRMO, SMG8, NGDN, COPS7B, RBM19, RBM42, NEURL2, CTSA, IPO11, KAT8, TRMT1, TMEM208, FBXL9P, TMEM203, NDOR1, ERAL1, HEXA, SAP30BP, RECQL5, DNAJC11, ZC3HC1,
VAC14, PPIL4, UBE3B, ZNF165, TRIAP1, PSMB7, TOMM22, CCDC59, OAZ3, MRPL9, POLR2J3, TAS1R1, NOL9, LAMP1, MRM3, GLOD4, SUPT7L, SLC4A1AP, VPS33A, PEPD, NCAPH2, LMF2, DUS2, DDX28, RPTOR,
NOC2L, CWC25, WASHC2A, CWF19L1, RNF166, CTU2, ZBTB45, NOC4L, DDX51, RRP15, TRMT61B, POLR3F, DZANK1, CDKAL1, TMEM41A, MAPKAPK5, MED24, TSN, ADPRS, TOP3B, ZC3H18, NUP107, MFN2, TRIP4, FANCD2,
VIRMA, TFPT, PRPF31, DNAJB12, FEM1A, EIF3F, HAGH, FAHD1, CPSF1, PHF5A, ACO2, GTF3C5, ISY1-RAB43, ISY1, XAB2, MRPL39, COMMD9, KCTD5, NDUFS3, KBTBD4, MRPS15, SMPD4, MZT2B, METTL2B, BABAM1,
KRR1, CENPW, SUPV3L1, TIMM22, MED6, TBL3, MRPL27, EME1, DIABLO, STX16, COMMD4, EMC4, SNRPC, CDC23, DMAC2, YIPF2, TIMM29, ZNRD2, STX18, NDUFS7, ABT1, EEF1E1, MED23, SEC13, ABCB8,
GTF2H3, EIF2B1, TACO1, ZFAND2A, NMNAT1, LZIC, MOCS3, DPM1, WASHC5, NSMCE2, TOP3A, SMCR8, ALG1, MAP3K7, ZFPL1, CDCA5, EIF1AD, BANF1, SSU72, TRIP13, BRD9, MTBP, MRPL13, TMEM230, PPT1,
UBIAD1, ZFYVE26, MAGOH, UQCC4, CDK11B, SPTLC1, DNTTIP2, WDR18, LONP1, CATSPERD, SLC25A53, BLOC1S1, KLHDC4, U2SURP, UQCC1, NUP155, CACTIN, PMPCA, ENTR1, MRPL21, IGHMBP2, REXO1, ARFGEF2, MRPL45, SETD3,
CCNK, BRF2, PEX3, ADAT2, FBXL12, FAM149B1, ECD, ZNF383, NMT1, DCAKD, HAX1, RCE1, MCOLN1, LMAN2, EIF3H, CDK5RAP1, POLR1H, B4GALT7, DPP9, VPS11, TTC31, CCDC142, TRAPPC2L, GALNS, ELP5,
CTDNEP1, TMEM101, NEK2, DOLPP1, RIMOC1, UHMK1, NOM1, MIS18A, URM1, SHCBP1, RPS28, NDUFA7, MRPL55, MRPS18C, HELQ, TMEM128, ALKBH3, TROAP, EDC3, ZCCHC4, TSR1, EXOSC3, WDR74, POLR1F, AURKAIP1,
RTTN, RAD18, MMUT, CENPQ, LSM5, TOMM6, C12orf43, FAM162A, MIX23, RBX1, NUP160, HMGCL, AP5Z1, LARS2, GCDH, MARCHF8, ZNF17, SF3B3, COG4, SGSM2, TMX2, MED19, TRAIP, CMTR1, MRPS11,
MRPL46, RTF2, SSBP1, MRPL2, KLC4, MRPS22, ZNF408, ARHGAP1, TIMM17A, TEFM, TSR2, RFXANK, BORCS8, WDR53, PPIH, FBXO45, BRCA1, MRPL10, LRRC46, CDK11A, ARFGAP2, WDR24, MRPL53, TSLIG2, KAT5,
USP30, COPS8, PEF1, AARS2, PPIL2, CCNA2, SF3A3, DDX23, CDCA8, AIRIM, RAD54L, YJU2, NCBP2AS2, NCBP2, MTIF2, ZNF721, SLC7A6OS, PRMT7, PIGG, NUF2, NXT2, MZT2A, CCDC43, SGO1, NDUFAF2,
ERCC8, HDAC6, CENPBD1P, SYF2, WDR48, SCN11A, RTEL1, BMS1, NOL8, CENPP, ACOX3, ZNF212, TRMT44, METTL2A, ACSF3, FAM204A, USP14, PSME3, NSFL1C, DOHH, ZNF2, UFD1, CDC45, XPC, LSM3,
AAR2, MTMR2, KIF15, KIAA1143, TCTN2, ATAD3B, MKS1, CDC25C, SLC35B1, NUP54, RAD51AP1, FERRY3, HSPBP1, RPUSD4, SIRAL1, PIGL, LYRM4, FARS2, PISD, VPS25, MRPL4, RECQL4, LRRC14, KLHL12, WDR83OS,
WDR83, MUL1, RANBP6, XPO4, BSDC1, PHAX, MRPS31, BIRC5, MRPL20, OXNAD1, DPH3, NOL10, RBBP5, DDX49, COPE, GOLGA3, POLR2J, MRPL44, DDX46, MTFR2, MRPL1, RNF26, THUMPD1, TRMT6, MCM8,
NDUFA10, ZNF688, ERGIC2, FASTKD4, DNAJC30, BUD23, PALB2, DCTN5, PIH1D2, NKAPD1, RBM28, TSFM, QRICH1, CLPTM1L, WDR11, GRWD1, SMC6, GEN1, TAF11, ADPGK, CDC6, C1D, TFIP11, SF3B5, EFTUD2,
DNAAF19, EXO1, SMG7, PEX19, MRPS23, DHDDS, BRMS1, TATDN3, NSL1, PRPF6, FASTKD2, NDUFB3, HYCC2, LIN52, ALDH6A1, STIL, JRK, KIF2C, VCPKMT, NUFIP1, GPALPP1, RRM2, NSA2, GFM2, SENP1,
PFKM, TTC4, PPAN-P2RY11, PPAN, NDUFB5, MRPL47, POMZP3, RPS6KB2, EEF1AKMT4-ECE2, EEF1AKMT4, ALG3, TEPSIN, NDUFAF8, MRTO4, EMC1, OSBPL9, SMN2, SMN1, DDX21, MED4, KNTC1, ITGB3BP, EFCAB7, PELP1, TMEM222,
XRCC2, HMGB1, VPS52, RPS18, ZMAT2, NDUFAB1, MRPS35, SENP5, MRPS7, GGA3, SF3B6, FAM228B, BRIX1, NPM3, CCAR2, ASB6, SMU1, PLK1, NDUFV1, BBS1, ATP5MF-PTCD1, ATP5MF, COX16, MRPL40, IQGAP3,
HIRA, ZDHHC6, VTI1A, TTK, MYBL2, ZGRF1, LARP7, IBA57, ZNF507, RPS7, ANTKMT, AURKB, ZZZ3, MRPS18A, SMC2, NDC80, METTL4, CSTF2, CEP128, DLGAP5, CENPF, SKA1, NUDT1, MRM2, KIF20A,
BRD8, BUB1, NUP133, CFAP410, TRMT2A, RANBP1, TIMM50, PRR3, GNL1, CLCN7, CDK1, ZNF23, RAD54B, TXN2, BLM, ASH2L, METTL1, EEF1AKMT3, SLC24A1, INTS14, SDHC, ATP6V0D1, ZNF561, PPIG, MRPL58,
EXOSC10, NME1-NME2, NME1, ZC3H3, ING4, GEMIN7, PUS10, PEX13, MRPL48, ECSIT, MRPS17, UBE2L3, FCF1, AREL1, INKA2, DDX20, STEEP1, FBXW2, SLX9, TMEM183A, KIF18B, FBXW9, COMMD2, NOL7, LTN1,
COQ7, NUP42, LENG1, TSPAN10, NPLOC4, TRUB2, COQ4, SPOUT1, MED9, CEP135, OPA1, NPAS4, TMEM245, CCNB2, NDUFAF1, ZNF576, IRGQ, SHC1, CKS1B, SUGCT, MPLKIP, CPPED1, NOP9, DHRS1, SKA3,
MRPL57, ARL8B, CDC20, OTUB1, ALG10, NOP16, HIGD2A, FAM156B, FAM156A, INTS1, SRPRA, DDX19A, RRP1, ZSCAN22, AARSD1, VTA1, DYNLT2, NMBR, ERMARD, RAB24, PRELID1, WDR36, VRK1, NEIL3, GRN,
NUDT15, SRGAP2, RUMY1, E2F3, CLPTM1, ARID3B, GCN1, SPC25, CEP162, SNIP1, PEX10, HNRNPA1L2, DIAPH3, PARPBP, NUP37, COX6A1, ATRIP, RUMY3, PSMB2, LDAH, RLF, TNPO3, GINS1, BDP1, GTF2H4,
VAMP3, SRGAP2C, RUMY2, PPP2R3B, ATAD3A, PGS1, IPO4, FANCI, BNIP1, ANAPC5, LMTK2, AQR, DBF4B, ESCO2, DUS4L-BCAP29, DUS4L, COG5, CTCF, ASF1B, HASPIN, ATXN1L, DBT, LANCL2, MED20, BYSL,
TSLIG3B, FBXO5, SREK1IP1, RTN4IP1, QRSL1, NUDT5, CWC27, CDC123, COMMD1, TAF2, NCAPH, MNAT1, RNASEH1, GHITM, MTRNR2L2, DDX41, PBK, PRCP, DDIAS, TM9SF4, GPATCH1, THOC1, AAAS, PLEKHM3, RAD51,
UNG, GTF3C3, TMEM126B, SASS6, DLG2, METTL17, UTP20, SNF8, DNA2, CEP43, HBS1L, UTP15, ANKRA2, SRGAP2B, RUMY4, CHMP4A, ZMPSTE24, C19orf53, FBXL20, UBN1, GLYR1, SLC39A13, OS9, NUP85, ENDOV,
AP1G1, MRPS34, EME2, MRPS14, WDR4, NOL11, MAGOHB, GFER, SNRPE, TBP, PSMB1, MITD1, VPS37A, CNOT7, CCNB1, SRRD, HPS4, NOL12, RFWD3, PFDN1, SPC24, YIPF4, CKS2, ZBED11, UQCC6,
METTL18, FIRRM, RFC3, MTX1, GTSE1, LTO1, MED27, SHQ1, LSM2, MAD2L1, KIFC1, SERP1, GOSR1, EIF2A, CWF19L2, SNAP47, JMJD4, OSCAR, NDUFA3, TUFM, SH2B1, STK16, GLB1L, MTMR4, C18orf21,
GMPPB, FAF1, HTRA2, SLC35A3, ATG7, DHX40, KDM4D, CWC15, RRP1B, RBM8A, NDUFB7, HSF2BP, USP54, VPS35, POC5, MYSM1, HROB, NCAPG, SRSF11, LRRC40, ZSCAN30, PPIL3, NIF3L1, ZSCAN25, TBCK,
AIMP1, RAD54L2, DCP1A, DIDO1, ARMC1, LZTR1, SMG5, DCAF10, ASPM, INTS7, DTL, TRDMT1, BRPF1, RPUSD2, NEMP1, PRPF38A, ORC1, C2orf69, GAN, GID4, CENPH, ATPAF2, TYW3, CRYZ, ISCU,
WHR1, DXO, USE1, CENPS-CORT, CENPS, MED1, PSMC3IP, ZKSCAN4, ATP6V1G1, FANCM, ANAPC1, TEDC1, ERCC5, DZIP3, CIP2A, UMPS, NDUFA9, AKAP3, CCT4, REXO4, TPRKB, SLIRP, ALKBH1, SLC61A1, YBEY,
MPHOSPH10, MCM3AP, MCEE, PCID2, CUL4A, CCDC97, ATG16L1, SLC25A26, SPTY2D1, SKIC2, NELFE, PSMF1, ZNF581, LIN9, CCDC150, MRPS10, UBXN11, MRPL37, CYB5R5, USP20, C9orf78, ING5, USP16, INTS12, GSTCD,
MRPS30, ZNF778, TIMM44, REXO5, NELFB, ERI2, USP42, SDE2, WDR25, WARS1, DEPDC1, RMI2, GID8, LAMTOR3, TYW1, MRPL16, COX10, FDX2, CHMP1B, TAF3, CSTF1, AURKA, MATCAP2, ANLN, HDAC4,
STOML2, PFAS, KNL1, NFX1, TERF2IP, KARS1, ZNF181, POLR2K, NET1, POLQ, NAT10, BORCS7, SDHB, PUM3, ZNF263, BUB1B, ZNF791, ZNF490, COA6, CCDC12, SIKE1, SRP68, RGPD2, RGPD1, TBC1D22A,
PRKRIP1, DDX1, NSUN6, CKAP2L, PIGU, CDIN1, EXOSC9, PAK1IP1, C6orf52, SUV39H1, TTC32, VPS9D1, RPL26L1, TMEM126A, OIP5, NUSAP1, NCSTN, COPA, FAM135A, WFDC3, TMEM9B, DNTTIP1, MTOR, DNAJA3, EIF3E,
GFM1, BRAP, ATP6V1C1, ACAD10, ZWINT, RPL6, PTPN11, LRRC47, HJURP, NDUFA12, KCTD9, CDCA2, SEC16A, C9orf163, COG2, ZNF268, TRUB1, RCCD1, NEU1, PMPCB, TTI1, RPRD1B, NDUFB6, UBQLN1, AMDHD2,
RTKN2, ARHGEF7, TEDC2, SART1, PXMP2, POLE, TSG101, GTF3C2, DHX33, PSMC3, RANBP3, MTRNR2L8, AIP, SGO2, NR1H3, ACP2, CEP55, ZNF426, MAF1, SKA2, PRR11, MECR, NIP7, COG8, ZNF185

Factor: SIN3B (SIN3 transcription regulator family member B)
